Organism: Gallus gallus
Source: Gene Ontology annotations
Aspect: biological process
Evidence codes: IBA biological aspect of ancestor; IEA electronic annotation

Genes annotated directly (2):
- GJA1 (gap junction protein alpha 1): involved in, IEA
- NPVF (neuropeptide VF precursor): involved in, IBA; IEA

Further genes annotated to more specific terms (2):
PRL INHBB

GO term: negative regulation of gonadotropin secretion
Any process that stops, prevents, or reduces the frequency, rate or extent of the regulated release of a gonadotropin.
Identifier: GO:0032277
Synonyms: down regulation of gonadotropin secretion; down-regulation of gonadotropin secretion; downregulation of gonadotropin secretion; negative regulation of gonadotrophin secretion
Parent terms: is a regulation of gonadotropin secretion; is a negative regulation of hormone secretion; is a negative regulation of multicellular organismal process
Regulates: negatively regulates gonadotropin secretion
Child terms with annotated genes: negative regulation of luteinizing hormone secretion (1); negative regulation of follicle-stimulating hormone secretion (1)
